Organism: Homo sapiens
Source: Harmonizome dataset DisGeNET Gene-Disease Associations
Set type: disease
Association: gene-disease associations curated from genetic association studies
Measurement: genetic association by data aggregation from genome-wide association and other genetic association studies

Genes (16):
- POLG (DNA polymerase gamma, catalytic subunit)
- C1R (complement C1r)
- SELE (selectin E)
- ALB (albumin)
- TYMP (thymidine phosphorylase)
- ZIC3 (Zic family zinc finger 3)
- NOD2 (nucleotide binding oligomerization domain containing 2)
- USF2 (upstream transcription factor 2, c-fos interacting)
- CDX2 (caudal type homeobox 2)
- SLCO3A1 (solute carrier organic anion transporter family member 3A1)
- TLR4 (toll like receptor 4)
- IFNA2 (interferon alpha 2)
- TRIM21 (tripartite motif containing 21)
- NOS3 (nitric oxide synthase 3)
- NOS1 (nitric oxide synthase 1)
- IL6 (interleukin 6)

Set: Intestinal Perforation
Link: https://www.disgenet.org/browser/0/1/0/C0021845
